Organism: Homo sapiens
Source: Alliance of Genome Resources disease annotations
Evidence codes: IAGP association of genotype and phenotype

Associated genes (1):
- SLC5A7 (solute carrier family 5 member 7): implicated, IAGP

Disease: congenital myasthenic syndrome 20
A congenital myasthenic syndrome characterized by autosomal recessive inheritance of severe hypotonia associated with episodic apnea that has material basis in homozygous or compound heterozygous mutation in the SLC5A7 gene on chromosome 2q12.
Identifier: DOID:0110661
Synonyms: CMS20; congenital myasthenic syndrome 20 presynaptic
Parent terms: is a autosomal recessive disease; is a congenital myasthenic syndrome
